Organism: Homo sapiens
Source: Enrichr library DisGeNET
Set type: genes associated with a disease
Resource: https://www.disgenet.org

Genes (911):
PRDX6, IL1RN, MIR29B2, LTA, JUN, MIR146A, DNTT, VIP, NGF, ZNF365, INTS11, RGS14, PARM1, KPNA1, IBD15, ADCY7, TERF2, BSN, MTR, LRG1, PKM, MEFV, HRAS, CSF2RA, LACC1,
AICDA, EGLN3, S100A1, ISX, OR10A4, NFKBIZ, IBD2, TRAPPC1, CD40LG, SDC1, ADCY3, TOLLIP, TAS2R64P, XIAP, CYP26B1, KAT2A, MMP3, IGF2-AS, TLR9, ACAD8, LRRK2, ATG16L2, BTNL2, RSPO2, TRA,
CYP4F3, LCN2, SLC22A5, CD69, LTBR, PSMD7, IGF1, SFRP2, NR5A2, HSD11B2, FCGR2A, IRF4, IBD3, MT-CO2, CREM, HORMAD2, MNAT1, SMAD7, ZBTB38, AGT, CXCL8, DECR1, RIT1, THADA, TBC1D9,
FIBP, CCR7, MIR1246, DEFA1A3, ACE, IL10RB, ALPI, GPR35, MST1, HGF, C3, JUNB, MEPE, MSH2, GPBAR1, IL33R, ITLN1, MCL1, TMEM201, TMED1, THBD, NR4A1, RABGEF1, GNAO1, FAAH,
HNRNPD, RELA, TIMP1, CELSR3, LDAH, LINC02341, GSTT1, NOD1, DEFA1B, SLC11A1, FCRL4, IL21, ARHGEF2, IL26, RTEL1-TNFRSF6B, CIBAR2, GUCY2C, SEMA6A, CX3CR1, PLA2G2A, PRKCQ, SLC9A8, GNE, NSF, TLR3,
TP63, PMP22, TYMS, CASP3, SIRAL2, MPZ, IL6ST, NFKBIL1, ARSA, ITGAL, PSMB9, CEACAM6, SEPHS1, S100B, TREM1, SCAMP3, LURAP1L-AS1, RABEPK, CNR1, IL22, PSMB10, TLR8, CD33, IL10, RIGI,
TAGAP, PLB1, SGK1, RUNX3, IBD9, ARMH1, ACTA2, GH1, FEN1, SLAIN2, ACO2, IL2, KSR1, BACH2, MIR203A, CCN2, CARD8, FHIT, PLG, ADGRL2, FASLG, GORASP1, LINC02213, TBPL1, RNU1-4,
XPNPEP1, GLB1, GNA12, IL4, MIF, SLC14A2, TERF2IP, IMPG2, IL23R, CD226, TRAIP, C17orf67, MIR31, CCRL2, IBD5, LURAP1L, LEP, CRNKL1, IL3, HLA-DQB2, CLDN2, PRKCB, FLJ31356, LRPPRC, PGA5,
FGF2, OSMR, MIR532, TCF4, CSF2, FUT2, P4HA2, MIR17, NOS3, RAP1A, IL2RA, ADAM17, NAT2, CD47, MAP3K7, PARK7, LANCL1, CARINH, CALCOCO2, LYZ, ANKRD55, AMT, RNASET2, VWA7, AHSA1,
ERN1, IFNA4, CXCL9, JAZF1, WDR19, SLC22A1, IGHM, ITGAE, F11R, TPM3, TNF, MASP2, CD244, TAB2-AS1, MICA, EPHB4, IRGM, ATXN2L, TEX41, ORMDL3, NKX2-3, CDC42SE2, UBAC2, GPR55, ITGB3,
APOA1, STAT5B, HDAC6, ABCG2, REL-DT, IL37, HTR7, TAP1, NR0B1, P2RY14, EMSY, CDAN1, TACR1, NICN1, MUC4, CASP9, ADAM30, GPR18, MICB, CYP1A1, CERS1, ITGAM, MIR629, S100A12, IL18,
IRAK3, PTGS2, CD274, CYP3A4, TCF7L2, TRAF3IP2, HSP90B1, LOC107984148, CDH13, CD83, UBE4A, FCRL3, VIL1, SOCS1, AIMP2, AGER, DNMT3A, SERPINE1, ABCB1, ICOSLG, CCL4L2, BW62, STAT6, PLA2G1B, MS4A1,
POU5F1, FCGR3B, LCT, IRF8, NFATC1, CLEC16A, ATG4A, MUC1, ATG5, NXPE1, RAC2, PON1, KLK1, HMOX1, TNFSF15, SKAP2, IL11, TNFSF8, BPI, CCL4, FNDC3A, NME6, MIRLET7E, KCNN1, MAP3K1,
APOA4, CD86, REG1A, F5, SLPI, CD19, SOCS3, MIR215, ANXA1, RA17, CREB1, GUSB, FERMT1, TMEM183A, IL18R1, MAGI1, CCL20, SYT1, CD3D, IL3RA, NFKBIA, CD44, RORC, KIF3A, EP300,
CRK, PLAAT4, LINC00824, RFT1, WTAP, EBNA1BP2, NFKB2, SNX20, REG1B, IL1B, TRB, NFKB1, DKK1, CD1C, MAPK14, STAT3, FN1, VIM, CD6, ADRA1D, NHERF1, IRF5, REG4, GDF1, PTPN2,
FNBP1, MIR106B, UBE3D, IL21-AS1, ABO, GALNT2, TLR2, ECM1, SLAMF8, MCAM, CCL21, LOC105369230, CDR3, IL6R, PLCL1, LTB, RIC8B, IRF1, VDR, PPP2R3C, IGF2, SPMIP8, CYP4F2, KCNN4, MT2A,
ERAP2, MAS1, BAZ1A, HMMR, CFTR, NPC1, HLA-G, CDC37, DMBT1, SHC1, SOAT1, HPSE, IL19, DHPS, ETS1, EMD, BCL2, DEFB103A, P4HB, TCF7, MIP, PIGR, PSTPIP1, IL17C, TCTA,
CCL25, IL17F, UBASH3A, CCR6, CUZD1, GCY, HNRNPA1, DRD2, IBD22, MAP2K1, CCR3, TCN2, TGFBR2, ANTXR2, SLC22A23, MAGI2, HNRNPA1P10, BDKRB1, FCHSD2, CRB1, TGFB2, NOS2, DEFB4A, ZNF300, CCL19,
FUT3, DEF8, APAF1, PRH2, CXCR3, KAT5, SBNO2, TFF3, ATN1, IL7R, IL1A, HPGD, CCND3, GCKR, IRF6, CFB, IGFBP3, TLR4, MORC4, GP2, IFNA13, SBSPON, UQCR10, MBL2, PNKD,
ISG20, SLCO2A1, SPP1, NF1, EPHX1, CXCL6, HLA-DQB1, PLA2G10, ST14, JAK2, PLAU, KRT8, MIRLET7D, NAT9, HSPA1A, PTPRC, ZNF831, MMP9, IL1R1, NT5E, NKD1, CYLD, MADCAM1, PTGER4, SCYL1,
APOE, XCL1, ITGB2, MED13L, EBI3, CD40, IL10RA, SLC23A1, MUC5B, IFNGR2, TRAF4, IL34, MTRR, SGSM3, GRB2, LBP, GBA1LP, HLA-B, IL32, IFIH1, DEFB104A, TLR1, KIR3DL2, MLH1, ITGAX,
MIR148A, RPSA, MYO9B, CCL5, NUDT15, XBP1, IL12RB2, RBX1, TFF1, PAEP, SAFB, NLRP3, ACP1, KRT20, LINC00491, NPR3, LPL, TYK2, LITAF, GSTA1, IL27, GAL3ST2, INS-IGF2, TNFRSF14, SMAD3,
IBD23, FOXO3, MACROD2, CDH3, TNFRSF1A, RSPO3, HGFAC, TRPC6, PLA2G4A, KLRK1, ZNF148, MIR142, HSPA4, ELF1, CLEC12A, S100A4, ATG16L1, HSP90AA1, FOS, ARHGEF6, ZPBP2, USP25, DEFB4B, PPP1R1A, DENND1B,
CORIN, IL4R, DAG1, PER3, ALB, CXCR4, HNF1A, F2, HNF4A, NR1I2, CHI3L1, TNFSF9, LINC01250, CDX2, DOCK7, DEFB104B, NOTCH1, TMBIM1, CCL3L1, ADIPOQ, CD24, HSF2, FDCSP, ATOH1, IBD6,
TNFAIP3, MIR125A, NR2C2, FCGR1A, IBD4, RPS6KB1, PPARG, BLTP1, ARHGDIA, ATXN2, VEGFA, CTLA4, MTHFR, DDX39A, CRTC3, TNFRSF1B, FPR2, CCR5, SUOX, GHRL, IL24, PTPN22, CCR2, RNF19A, IL18RAP,
GSTM1, NOD2, CTSS, NR1H2, MMP2, PCNA, STAT4, IFNG, SPMIP7, SERPINA1, CRTC3-AS1, TGFB3, NLRC4, CBR1, ULK1, OSBPL3, TNFRSF6B, FGF7, SLCO6A1, IL12B, PDX1, EEC1, CD209, MAGT1, CASP1,
MYDGF, EGR1, CBX3, IBD21, TFF2, ASAP2, DUOX2, DAP, BANK1, MUC13, CDKAL1, GCG, HSP90B2P, NT5C1A, LPP, IL17D, FAS, MAPK1, TAC4, LGALS3, CEP43, EGF, IL33, SELL, TP53,
CD14, TRAF3IP2-AS1, MLN, MIR3936HG, HLA-C, MIR122, MUC2, ARHGEF28, HLA-DRB3, DEFB1, FKBP5, LPAR6, CD163, ZGPAT, GDNF, NDFIP1, IFNA10, HIPK1, IL13, GHSR, COL7A1, ACKR2, FADS2, ULBP1, APEH,
MMP1, HSPA2, MOK, ICAM1, TACR2, CAVIN1, FADS1, F13A1, TNFRSF9, NEDD9, NR1H4, NPSR1, SAA1, GRK5, CCNY, C1orf141, CUL1, BCAS3, REEP6, DEFA1, CCL8, MUC12, ALDH1A1, ZMIZ1, KEAP1,
UBE2L3, MIR29B1, PRDM1, NCF1, LRP6, VAMP3, SP140, COL1A1, IRAK1, ITPA, OPTN, MST1R, MIR93, RBM45, LBR, IDH1, NFIL3, UGT1A7, CCL4L1, DLG1, FOSB, CYP2A6, ADORA3, KIF21B, FOXP3,
SLCO3A1, CPEB4, VTN, REG1CP, TLE1, PPARA, TEX9, TRAF6, CCR9, MTX1, PANX2, VPS52, RNU1-1, BCL3, MTMR3, TLR5, LAMP1, IFNA1, TGFB1, STAT5A, IL16, TUBD1, SLC3A2, IAPP, BMP7,
CCL7, KDR, UGT1A1, HNP1, STEAP3, MPG, GAPDH, ENTPD1, CXCL5, CCL2, PROSER1, HLA-DPB1, LOC102723996, TWIST1, ATP6V0A2, TNFSF14, EFNB2, ERAP1, JUND, HLA-A, WNK1, MUC19, SH2B3, TAC1, P2RX7,
HSPA1B, GLP2R, CD300LF, TNC, DEFB103B, ALOX5, YWHAZ, LAMP2, NR3C1, NELL1, ATF2, HDAC11, HMGB1, IL17RA, PSORS1C3, SMAD5, NLRP1, IL23A, TSPAN14, CXCL16, FOXP2, MIR19B1, PSMG1, IGFBP5, CDH1,
NTF3, NPL, MIR155, TSLP, IDO2, TMEM258, SLC28A3, IL15, RHOA, HLA-DRA, LINC00492, GRAP2, FCGR3A, PUS10, MAP3K8, MYRF, RIPK3, GPR65, TIMP3, FCN3, MPRIP, SLC10A2, RASGRP1, NRAD1, NCF4-AS1,
CLN3, C10orf55, VIPR1, S100A9, LGALS4, CXCL12, TPMT, HP, CD160, IL9, SETD1A, MUC5AC, DEFA5, DPEP1, IL15RA, LINC00994, DEFA6, SLC15A1, NPEPPS, SLC22A4, IDO1, LYRM4, HDAC7, GHR, IBD24,
CMC1, CARD9, HERC2, GALM, NCF4, KNG1, PSEN2, LPIN2, NOS1, KLRC4-KLRK1, RIPK2, POLDIP2, DLG5, ARRB2, TAB2, FAM171B, ELAVL1, CHEK2, IL6, UBD, CYP2J2, HLA-DRB1, PKIG, GZMB, LAMB1,
IL17A, AIF1, RNF138, MIR141, IL18BP, PHOX2B, CRP, TRBV20OR9-2, INPP5D, RAC1, PANX1

Set: Crohn Disease
